Organism: Rattus norvegicus
Source: miEAA, KEGG mature

microRNAs (14):
- rno-miR-1-3p
- rno-miR-133a-3p
- rno-miR-144-3p
- rno-miR-145-5p
- rno-miR-146a-5p
- rno-miR-17-5p
- rno-miR-181c-5p
- rno-miR-199a-5p
- rno-miR-203a-3p
- rno-miR-21-5p
- rno-miR-27a-3p
- rno-miR-29a-3p
- rno-miR-344b-1-3p
- rno-miR-9a-5p

microRNA set: Legionellosis
